Relations of Homo sapiens TMEM160 in MSigDB transcription factor motif sets, through Pathway Commons

TMEM160 has its expression controlled by PCBP1.